DNA damage response (GO:0006974)
Mus musculus, miEAA, GO Annotations indirect mature

microRNAs (306):
mmu-let-7b-5p, mmu-let-7c-5p, mmu-miR-101a-3p, mmu-miR-105, mmu-miR-106b-5p, mmu-miR-10a-5p, mmu-miR-10b-5p, mmu-miR-1187, mmu-miR-1191a, mmu-miR-1192, mmu-miR-1195, mmu-miR-1198-5p, mmu-miR-1199-5p, mmu-miR-122-5p, mmu-miR-1224-5p, mmu-miR-124-3p, mmu-miR-1251-5p, mmu-miR-125b-5p, mmu-miR-1264-3p, mmu-miR-126a-5p, mmu-miR-127-3p, mmu-miR-128-3p, mmu-miR-129-1-3p, mmu-miR-129-2-3p, mmu-miR-129-5p,
mmu-miR-132-3p, mmu-miR-133a-3p, mmu-miR-135a-5p, mmu-miR-135b-5p, mmu-miR-136-5p, mmu-miR-138-5p, mmu-miR-139-5p, mmu-miR-140-5p, mmu-miR-141-3p, mmu-miR-143-5p, mmu-miR-144-3p, mmu-miR-145a-5p, mmu-miR-146b-5p, mmu-miR-149-5p, mmu-miR-150-5p, mmu-miR-155-5p, mmu-miR-15a-5p, mmu-miR-15b-5p, mmu-miR-16-5p, mmu-miR-17-5p, mmu-miR-181a-5p, mmu-miR-181b-5p, mmu-miR-181c-3p, mmu-miR-181c-5p, mmu-miR-181d-5p,
mmu-miR-182-5p, mmu-miR-183-5p, mmu-miR-1843a-5p, mmu-miR-185-5p, mmu-miR-186-5p, mmu-miR-188-5p, mmu-miR-1894-5p, mmu-miR-1896, mmu-miR-1897-5p, mmu-miR-1903, mmu-miR-1904, mmu-miR-1907, mmu-miR-1912-3p, mmu-miR-1931, mmu-miR-1933-3p, mmu-miR-194-5p, mmu-miR-1943-5p, mmu-miR-1946a, mmu-miR-1948-3p, mmu-miR-1955-5p, mmu-miR-195a-5p, mmu-miR-1971, mmu-miR-1981-5p, mmu-miR-199a-3p, mmu-miR-199a-5p,
mmu-miR-19b-3p, mmu-miR-1a-3p, mmu-miR-1b-5p, mmu-miR-200a-3p, mmu-miR-200b-3p, mmu-miR-200c-3p, mmu-miR-203-3p, mmu-miR-204-5p, mmu-miR-205-5p, mmu-miR-206-3p, mmu-miR-208a-3p, mmu-miR-208b-3p, mmu-miR-20a-5p, mmu-miR-210-3p, mmu-miR-212-3p, mmu-miR-214-3p, mmu-miR-217-5p, mmu-miR-21a-5p, mmu-miR-22-3p, mmu-miR-223-3p, mmu-miR-23a-3p, mmu-miR-23b-3p, mmu-miR-24-3p, mmu-miR-25-3p, mmu-miR-26a-5p,
mmu-miR-27a-3p, mmu-miR-27a-5p, mmu-miR-290a-5p, mmu-miR-291a-3p, mmu-miR-291b-3p, mmu-miR-292a-5p, mmu-miR-294-3p, mmu-miR-295-3p, mmu-miR-297a-5p, mmu-miR-297b-3p, mmu-miR-297b-5p, mmu-miR-297c-5p, mmu-miR-298-5p, mmu-miR-29a-3p, mmu-miR-29a-5p, mmu-miR-29b-1-5p, mmu-miR-29b-3p, mmu-miR-29c-3p, mmu-miR-301b-3p, mmu-miR-302a-3p, mmu-miR-302b-3p, mmu-miR-302d-3p, mmu-miR-3058-5p, mmu-miR-3059-5p, mmu-miR-3061-3p,
mmu-miR-3063-3p, mmu-miR-3064-3p, mmu-miR-3064-5p, mmu-miR-3065-5p, mmu-miR-3068-5p, mmu-miR-3071-5p, mmu-miR-3073a-5p, mmu-miR-3074-2-3p, mmu-miR-3077-3p, mmu-miR-3082-5p, mmu-miR-3084-3p, mmu-miR-3085-3p, mmu-miR-3087-3p, mmu-miR-3089-5p, mmu-miR-3097-3p, mmu-miR-3098-3p, mmu-miR-30e-5p, mmu-miR-31-5p, mmu-miR-3100-3p, mmu-miR-3102-3p, mmu-miR-3105-3p, mmu-miR-3106-5p, mmu-miR-3110-5p, mmu-miR-3113-5p, mmu-miR-32-5p,
mmu-miR-322-5p, mmu-miR-324-3p, mmu-miR-325-3p, mmu-miR-328-3p, mmu-miR-329-3p, mmu-miR-331-3p, mmu-miR-335-3p, mmu-miR-335-5p, mmu-miR-337-3p, mmu-miR-339-5p, mmu-miR-340-3p, mmu-miR-340-5p, mmu-miR-342-3p, mmu-miR-342-5p, mmu-miR-344d-3p, mmu-miR-344e-3p, mmu-miR-344f-3p, mmu-miR-3470b, mmu-miR-3473a, mmu-miR-3473c, mmu-miR-3475-3p, mmu-miR-34a-5p, mmu-miR-34b-3p, mmu-miR-34b-5p, mmu-miR-34c-5p,
mmu-miR-362-3p, mmu-miR-362-5p, mmu-miR-363-3p, mmu-miR-363-5p, mmu-miR-367-3p, mmu-miR-369-3p, mmu-miR-370-3p, mmu-miR-374b-5p, mmu-miR-375-3p, mmu-miR-377-3p, mmu-miR-378a-3p, mmu-miR-381-3p, mmu-miR-3961, mmu-miR-410-3p, mmu-miR-425-5p, mmu-miR-429-3p, mmu-miR-434-3p, mmu-miR-449a-5p, mmu-miR-449b, mmu-miR-449c-5p, mmu-miR-451a, mmu-miR-452-3p, mmu-miR-465a-5p, mmu-miR-465b-5p, mmu-miR-465c-5p,
mmu-miR-466a-3p, mmu-miR-466a-5p, mmu-miR-466b-3p, mmu-miR-466c-3p, mmu-miR-466d-3p, mmu-miR-466d-5p, mmu-miR-466e-3p, mmu-miR-466e-5p, mmu-miR-466f-3p, mmu-miR-466f-5p, mmu-miR-466h-5p, mmu-miR-466i-3p, mmu-miR-466i-5p, mmu-miR-466j, mmu-miR-466k, mmu-miR-466l-3p, mmu-miR-466l-5p, mmu-miR-466m-3p, mmu-miR-466m-5p, mmu-miR-466n-3p, mmu-miR-466n-5p, mmu-miR-466o-3p, mmu-miR-466p-3p, mmu-miR-466p-5p, mmu-miR-466q,
mmu-miR-467a-5p, mmu-miR-467f, mmu-miR-467g, mmu-miR-486a-5p, mmu-miR-486b-5p, mmu-miR-493-3p, mmu-miR-495-3p, mmu-miR-497a-5p, mmu-miR-499-5p, mmu-miR-503-5p, mmu-miR-5101, mmu-miR-5104, mmu-miR-511-3p, mmu-miR-511-5p, mmu-miR-5114, mmu-miR-5119, mmu-miR-5121, mmu-miR-5125, mmu-miR-5127, mmu-miR-5133, mmu-miR-5135, mmu-miR-532-5p, mmu-miR-539-3p, mmu-miR-539-5p, mmu-miR-541-5p,
mmu-miR-542-3p, mmu-miR-543-3p, mmu-miR-544-5p, mmu-miR-546, mmu-miR-574-5p, mmu-miR-582-3p, mmu-miR-582-5p, mmu-miR-590-3p, mmu-miR-592-5p, mmu-miR-599, mmu-miR-6344, mmu-miR-665-3p, mmu-miR-666-3p, mmu-miR-669a-5p, mmu-miR-669b-5p, mmu-miR-669c-3p, mmu-miR-669d-5p, mmu-miR-669f-3p, mmu-miR-669f-5p, mmu-miR-669l-5p, mmu-miR-669m-3p, mmu-miR-669m-5p, mmu-miR-669n, mmu-miR-669p-5p, mmu-miR-672-3p,
mmu-miR-675-3p, mmu-miR-687, mmu-miR-692, mmu-miR-693-3p, mmu-miR-694, mmu-miR-6951-3p, mmu-miR-704, mmu-miR-706, mmu-miR-709, mmu-miR-7116-3p, mmu-miR-712-5p, mmu-miR-717, mmu-miR-742-3p, mmu-miR-743a-3p, mmu-miR-743b-3p, mmu-miR-758-3p, mmu-miR-759, mmu-miR-763, mmu-miR-767, mmu-miR-7a-5p, mmu-miR-7b-5p, mmu-miR-804, mmu-miR-871-5p, mmu-miR-876-5p, mmu-miR-882,
mmu-miR-883a-3p, mmu-miR-883b-3p, mmu-miR-9-5p, mmu-miR-92a-3p, mmu-miR-92b-3p, mmu-miR-99b-5p
